# intellectual developmental disorder, autosomal dominant 47

Organism: Homo sapiens
Source: GenCC gene-disease validity submissions

Genes (1):
- STAG1 (STAG1 cohesin complex component): moderate (autosomal dominant, Ambry Genetics); strong (autosomal dominant, Labcorp Genetics (formerly Invitae)) PMID:28119487 PMID:30158690; strong (autosomal dominant, PanelApp Australia) PMID:28119487 PMID:34440290; definitive (autosomal dominant, G2P) PMID:28119487 PMID:30158690; 1 more

Identifier: MONDO:0030912
